# Bernard-Soulier Syndrome Type A1

Organism: Homo sapiens
Source: Rat Genome Database disease ontology annotations
Evidence codes: IAGP association of genotype and phenotype

Genes annotated directly (1):
- GP1BA (glycoprotein Ib platelet subunit alpha): IAGP from ClinVar; IAGP from ClinVar PMID:11776304

Identifier: DOID:9001249
Synonyms: Bernard-Soulier syndrome type A
Parent terms: is a Bernard-Soulier syndrome
